Relations of Homo sapiens CNOT11 in curated interaction databases, through Pathway Commons

CNOT11 interacts with ANKRD17 (BioGRID) [PMID 29395067]; ATG16L1 (BioGRID) [PMID 30196744]; BTG3 (IntAct/BioGRID) [PMID 28514442, 33961781]; BTRC (BioGRID) [PMID 25900982]; C2CD4B (BioGRID) [PMID 33961781]; C2CD6 (IntAct/BioGRID) [PMID 32296183]; C9orf78 (BioGRID) [PMID 35241646]; CAPZA1 (BioGRID) [PMID 33961781]; CAPZA2 (IntAct/BioGRID) [PMID 26186194, 28514442, 33961781]; CAPZB (BioGRID) [PMID 33961781, 35271311]; CCNF (BioGRID) [PMID 33729478]; CCT8L2 (BioGRID) [PMID 33961781]; CEP120 (IntAct/BioGRID) [PMID 26638075]; CEP85 (BioGRID) [PMID 29395067]; CFTR (IntAct) [PMID 36012204]; CNOT1 (IntAct/BioGRID) [PMID 23232451, 26496610, 28514442, 29395067, 33961781, 34887419]; CNOT10 (IntAct/BioGRID) [PMID 23232451, 28514442, 33961781]; CNOT2 (IntAct/BioGRID) [PMID 26496610, 27173435, 28514442, 29395067, 33961781]; CNOT3 (IntAct/BioGRID) [PMID 28514442, 33961781]; CNOT6 (IntAct/BioGRID) [PMID 27173435, 28514442, 33961781]; CNOT6L (IntAct/BioGRID) [PMID 27173435, 28514442, 29395067, 33961781]; CNOT7 (IntAct/BioGRID) [PMID 26186194, 27173435, 28514442, 29395067, 33961781]; CNOT8 (IntAct/BioGRID) [PMID 28514442, 33961781]; CNOT9 (IntAct/BioGRID) [PMID 27173435, 28514442, 29395067, 33961781]; CNTROB (IntAct/BioGRID) [PMID 26638075].
CNOT11 interacts with CPEB1 (IntAct/BioGRID) [PMID 35140242]; CPEB4 (BioGRID) [PMID 29395067]; CT55 (IntAct/BioGRID) [PMID 26186194, 28514442, 33961781]; D2HGDH (BioGRID) [PMID 33961781]; DGCR2 (BioGRID) [PMID 33961781]; DUSP16 (BioGRID) [PMID 33961781]; DYRK1A (BioGRID) [PMID 30773093]; EDRF1 (IntAct/BioGRID) [PMID 28514442, 33961781]; EFTUD2 (BioGRID) [PMID 28515276]; EGLN3 (BioGRID) [PMID 26972000]; ELAVL1 (BioGRID) [PMID 19322201]; ENG (IntAct/BioGRID) [PMID 31540324]; ESR1 (IntAct/BioGRID) [PMID 31527615]; ESR2 (BioGRID) [PMID 29509190]; FAM193B (IntAct/BioGRID) [PMID 32296183]; FANCD2OS (BioGRID) [PMID 33961781]; FBXW11 (IntAct/BioGRID) [PMID 28514442, 33961781]; FHL2 (IntAct/BioGRID) [PMID 28514442, 33961781]; FUBP3 (BioGRID) [PMID 29395067]; G3BP2 (BioGRID) [PMID 35271311]; GADD45B (IntAct/BioGRID) [PMID 28514442, 33961781]; GARRE1 (BioGRID) [PMID 29395067]; GGNBP2 (IntAct/BioGRID) [PMID 28514442, 33961781]; GLA (IntAct/BioGRID) [PMID 27173435]; GPBP1L1 (IntAct/BioGRID) [PMID 28514442, 32296183, 33961781].
CNOT11 interacts with HELZ (BioGRID) [PMID 29395067]; HIF1AN (IntAct/BioGRID) [PMID 26972000]; HNF4A (BIND) [PMID 14988562]; HNRNPCL2 (BioGRID) [PMID 33961781]; IZUMO1 (IntAct/BioGRID) [PMID 28514442, 33961781]; MAGEA9 (BioGRID) [PMID 33961781]; MAGEA9B (BioGRID) [PMID 33961781]; MAP4K4 (IntAct/BioGRID) [PMID 28514442]; MED4 (IntAct/BioGRID) [PMID 25281560]; MEOX1 (IntAct/BioGRID) [PMID 32296183]; MEX3B (BioGRID) [PMID 29395067]; MINK1 (IntAct/BioGRID) [PMID 32707033, 33961781]; MMP7 (IntAct/BioGRID) [PMID 26186194, 28514442, 33961781]; MYC (IntAct) [PMID 21150319]; NANOS1 (BioGRID) [PMID 33961781]; NANOS2 (IntAct/BioGRID) [PMID 28514442, 33961781]; NFKB1 (IntAct/BioGRID) [PMID 27173435]; NLK (IntAct/BioGRID) [PMID 23602568]; NPM1 (BioGRID) [PMID 35271311]; OBI1 (BioGRID) [PMID 29395067, 33961781, 34887419]; OFD1 (IntAct/BioGRID) [PMID 26638075]; OGT (BioGRID) [PMID 32994395]; PABPN1L (BioGRID) [PMID 33961781]; PDK4 (IntAct/BioGRID) [PMID 32707033]; PLEKHA4 (BioGRID) [PMID 31091453].
CNOT11 interacts with PRKN (BioGRID) [PMID 35256949]; PRNP (BioGRID) [PMID 36543142]; PRRC2A (BioGRID) [PMID 29395067]; PUM1 (BioGRID) [PMID 29395067]; RARA (BioGRID) [PMID 35271311]; RAVER1 (IntAct/BioGRID) [PMID 28514442, 33961781]; RC3H1 (BioGRID) [PMID 23663784, 26170170, 29395067, 30209976, 32460013]; RC3H2 (BioGRID) [PMID 23663784, 30209976]; RIBC1 (IntAct/BioGRID) [PMID 28514442, 33961781]; RNF214 (BioGRID) [PMID 29395067]; SAMD4B (BioGRID) [PMID 29395067]; SCGN (BioGRID) [PMID 33961781]; STAU1 (BioGRID) [PMID 36232890]; TBC1D10A (IntAct/BioGRID) [PMID 28514442, 33961781]; TEX13A (IntAct/BioGRID) [PMID 28514442, 33961781]; THRSP (BioGRID) [PMID 33961781]; TIMM10B (BioGRID) [PMID 33961781]; TMEM131 (BioGRID) [PMID 33961781]; TNKS1BP1 (IntAct/BioGRID) [PMID 27173435, 28514442, 33787085, 33961781]; TNRC6A (BioGRID) [PMID 28813667, 29395067]; TNRC6B (BioGRID) [PMID 29395067]; TNRC6C (BioGRID) [PMID 29395067]; TOB1 (IntAct/BioGRID) [PMID 28514442, 33961781]; TOB2 (BioGRID) [PMID 33961781]; TOP3B (BioGRID) [PMID 34709727].
CNOT11 interacts with TRIM67 (BioGRID) [PMID 36215168]; UBAP2L (BioGRID) [PMID 29395067]; UHMK1 (IntAct/BioGRID) [PMID 32707033]; UNK (BioGRID) [PMID 29395067]; VPS33A (BioGRID) [PMID 29778605]; XPO1 (BioGRID) [PMID 26673895]; YTHDF1 (BioGRID) [PMID 29395067]; YTHDF2 (BioGRID) [PMID 29395067]; YTHDF3 (BioGRID) [PMID 29395067]; ZC3H7A (BioGRID) [PMID 29395067, 30995489]; ZFP36 (BioGRID) [PMID 29395067]; ZRANB1 (BioGRID) [PMID 35944360].
CNOT11 is affected by divalent metal cation (IntAct) [PMID 14681455, 19558367, 24121232, 31320642, 33138308]; magnesium(2+) (IntAct) [PMID 14681455, 19558367, 24121232, 31320642, 33138308].
CNOT11 is in a complex with CNOT1 (IntAct/CORUM) [PMID 14681455, 19558367, 23232451, 24121232, 31320642, 33138308]; CNOT10 (IntAct/CORUM) [PMID 14681455, 19558367, 23232451, 24121232, 31320642, 33138308]; CNOT2 (IntAct/CORUM) [PMID 14681455, 19558367, 23232451, 24121232, 31320642, 33138308]; CNOT3 (IntAct/CORUM) [PMID 14681455, 19558367, 23232451, 24121232, 31320642, 33138308]; CNOT4 (IntAct) [PMID 14681455, 19558367, 24121232, 31320642, 33138308]; CNOT6 (IntAct/CORUM) [PMID 14681455, 19558367, 23232451, 24121232, 31320642, 33138308]; CNOT6L (IntAct/CORUM) [PMID 14681455, 19558367, 23232451, 24121232, 31320642, 33138308]; CNOT7 (IntAct/CORUM) [PMID 14681455, 19558367, 23232451, 24121232, 31320642, 33138308]; CNOT8 (IntAct/CORUM) [PMID 14681455, 19558367, 24121232, 31320642, 33138308]; CNOT9 (IntAct/CORUM) [PMID 14681455, 19558367, 23232451, 24121232, 31320642, 33138308]; TNKS1BP1 (IntAct/CORUM) [PMID 14681455, 19558367, 24121232, 31320642, 33138308].